# MP_IMPAIRED_BRANCHING_INVOLVED_IN_TERMINAL_BRONCHIOLE_MORPHOGENESIS

Organism: Mus musculus
Source: MSigDB 2026.2.Mm, Mammalian Phenotype Ontology

partial or complete failure of the process in which the branched structure of the terminal bronchioles are generated and organized

Members (5):
Celsr1, Bag6, Nfib, Lox, Vangl2

Exact source: MP:0011032
